GO term: gamma-delta T cell receptor complex
Species: Homo sapiens
Database: Gene Ontology annotations
Description: A T cell receptor complex in which the TCR heterodimer comprises gamma and delta chains, associated with the CD3 complex; recognizes antigen directly, without a requirement for processing and presentation by an MHC protein.
Identifier: GO:0042106
Synonyms: gamma-delta T lymphocyte receptor complex; gamma-delta T-cell receptor complex; gamma-delta T-lymphocyte receptor complex; gamma-delta TCR complex
Parent terms: is a T cell receptor complex
Aspect: cellular component
Evidence codes: NAS non-traceable author statement

Genes annotated directly (6):
- CD247 (CD247 molecule): part of, NAS PMID:16418397
- CD3E (CD3 epsilon subunit of T-cell receptor complex): part of, NAS PMID:16418397
- CD3G (CD3 gamma subunit of T-cell receptor complex): part of, NAS PMID:16418397
- TRDC (T cell receptor delta constant): part of, NAS PMID:16418397
- TRGC1 (T cell receptor gamma constant 1): part of, NAS PMID:16418397
- TRGC2 (T cell receptor gamma constant 2): part of, NAS PMID:16418397
